Organism: Macaca mulatta
Source: Gene Ontology annotations
Aspect: molecular function
Evidence codes: IEA electronic annotation

Genes annotated directly (1):
- SPTBN5 (spectrin beta, non-erythrocytic 5): enables, IEA

GO term: myosin tail binding
Binding to the tail region of a myosin heavy chain.
Identifier: GO:0032029
Parent terms: is a myosin heavy chain binding
